RHBDD3 (Homo sapiens): relations recorded in curated interaction databases

RHBDD3 interacts with ARF4 (BioGRID) [PMID 35844135]; B3GAT1 (BioGRID) [PMID 34079125]; BSCL2 (BioGRID) [PMID 33961781]; CHRNB4 (BioGRID) [PMID 33961781]; ENTREP1 (IntAct/BioGRID) [PMID 26186194, 28514442, 33961781]; ENTREP3 (IntAct/BioGRID) [PMID 26186194, 28514442, 33961781]; FHIP2A (IntAct) [PMID 34882091]; FNDC5 (IntAct/BioGRID) [PMID 28514442, 33961781]; GPR21 (IntAct/BioGRID) [PMID 28514442, 33961781]; HSD3B7 (BioGRID) [PMID 34079125]; HTR3A (IntAct/BioGRID) [PMID 28514442, 33961781]; IL27RA (IntAct/BioGRID) [PMID 28514442, 33961781]; KCNA5 (IntAct/BioGRID) [PMID 28514442, 33961781]; KCNC3 (BioGRID) [PMID 33961781]; LMBR1L (BioGRID) [PMID 31073040]; LRRC8B (IntAct/BioGRID) [PMID 28514442]; POPDC2 (BioGRID) [PMID 26186194, 33961781]; PTGFR (BioGRID) [PMID 26186194]; RAB7A (BioGRID) [PMID 34432599]; SLC17A2 (IntAct/BioGRID) [PMID 28514442, 33961781]; SLC18A1 (IntAct/BioGRID) [PMID 28514442, 33961781]; TGOLN2 (IntAct/BioGRID) [PMID 26186194, 28514442, 33961781]; TMEM17 (IntAct/BioGRID) [PMID 26638075]; TMEM31 (BioGRID) [PMID 33961781]; UBC (BioGRID) [PMID 16196087].
RHBDD3 interacts with VAPB (BioGRID) [PMID 26186194]; WBP2 (BioGRID) [PMID 27578003].